Organism: Rattus norvegicus
Source: miRDB v6.0
Method: targets predicted by MirTarget, scored from 50 to 100; a score above 80 is most likely real

Predicted targets, score 80 to 90 (198):
Becn1, Josd1, P2ry10b, Bmp5, Tasp1, Abl1, Pank3, Snx18, Rab4b, Dolpp1, Arl13b, Nedd4l, Garre1, Mmd, Gpm6b, Capza1, Scn8a, Cmah, Lrrc28, Irs1, Kcnj6, Prickle1, Nkx2-2, Zcchc24, Rai14,
Zbtb39, Ptp4a1, Rab38, Wdr82, Cables1, Tbl1xr1, Foxb1, Stag2, Tmem200a, Idh1, Cyria, Smc5, Cul2, Reep3, Gtf2h4, Abcg5, Ypel5, Nap1l5, Meox2, Chst1, Impact, Tmed2, Per2, Lrrc8d, Mboat1,
Hells, Atp6v0d1, Exo5, Neurod1, Cnot9, Gja1, Cblb, Fkbp3, Snai1, Necap1, Atp6v1c1, Crhbp, Plpp6, Apaf1, Atp2a2, Man1a2, Syngr3, Kctd8, Me1, Cfap68, Lpar3, Ccnk, Dll4, Myh11, Arf4,
Niban3, Meig1, Epb41l3, Tfdp1, Vip, Nefl, Mtdh, Terb2, Wipf1, Ubn1, Calcr, Lrrc40, 9330159F19Rikl, Sack1f, Maml1, Haus4, Ednra, Ppp1r12a, Itfg1, Ube2j1, Cyp2a2, Aida, Asah1, Foxd1, Vkorc1l1,
Ppfia2, Itga6, Gabarapl2, Tenm3, Nhlh2, Usp45, Ppp3cb, Ube2i, Kdm3a, Cbfb, Fam43a, Irf4, Dpy19l1, Atp2b2, Lrfn2, Mab21l1, Ksr1, Irx4, Etaa1, B4galt6, Sec61a2, Nedd4, Ebf2, Tdg, Septin8,
B3gnt5, Cars1, Ppp4r4, Ddit4, Sos1, Lipi, P4ha2, Ccdc43, Lrrc17, Dpy19l4, Adamts9, Elmod2, Gucy2c, Pdcd10, Atosa, Lin28a, Zup1, Mims2, Asb3, Nus1, Siah2, Rab15, Gfpt2, Aff4, Dsc2,
Zfp608, Rad23b, Dennd10, Cdc37l1, Macroh2a1, Ddx19b, Bcl2l11, Omg, Lefty1, Nt5e, Nav3, Unc5c, Zfp709l1, Rbm25, Tmem175, Snx10, Phtf2, Gnai1, Smad1, Tmeff1, Fam110b, Pcgf5, Ndel1, Gria2, Rps6ka2,
Fbxo42, Nfatc3, Lrrc61, Ppp3ca, Gnpda2, Slc38a2, Slc35d3, Prl7a4, Camk2d, Rab33b, Ntng1, Slc35c1, Dock7, Coq3, Zdhhc21, Mex3b, Fign, Scn9a, Kxd1, Arhgef3, Usp47, Galnt2, Marchf6

Predicted targets, score 90 to 100 (139):
- Setd5 (SET domain containing 5)
- Samd4a (sterile alpha motif domain containing 4A)
- Calu (calumenin)
- Mfsd6 (major facilitator superfamily domain containing 6)
- Oxr1 (oxidation resistance 1)
- Lhx8 (LIM homeobox 8)
- Azin1 (antizyme inhibitor 1)
- Mbnl3 (muscleblind-like splicing regulator 3)
- Tbc1d10b (TBC1 domain family, member 10b)
- Skp2 (S-phase kinase associated protein 2)
- Runx2 (RUNX family transcription factor 2)
- Bnc1 (basonuclin zinc finger protein 1)
- Nsg1 (neuronal vesicle trafficking associated 1)
- Ythdf3 (YTH N6-methyladenosine RNA binding protein F3)
- Capn7 (calpain 7)
- Pptc7 (protein phosphatase targeting COQ7)
- Chka (choline kinase alpha)
- Chd1 (chromodomain helicase DNA binding protein 1)
- Fam117b (family with sequence similarity 117, member B)
- Mtx1 (Metaxin 1)
- Ppid (peptidylprolyl isomerase D)
- Cpsf6 (cleavage and polyadenylation specific factor 6)
- Slc15a2 (solute carrier family 15 member 2)
- Stk39 (serine threonine kinase 39)
- Slc7a10 (solute carrier family 7 member 10)
- Foxg1 (forkhead box G1)
- Tmem181 (transmembrane protein 181)
- Pnkd (PNKD metallo-beta-lactamase domain containing)
- Col13a1 (collagen type XIII alpha 1 chain)
- Prdm1 (PR/SET domain 1)
- Mttp (microsomal triglyceride transfer protein)
- Gnai2 (G protein subunit alpha i2)
- Bnip3l (BCL2 interacting protein 3 like)
- Ppp1r18 (protein phosphatase 1, regulatory subunit 18)
- Plppr4 (phospholipid phosphatase related 4)
- Ppp3r1 (protein phosphatase 3, regulatory subunit B, alpha)
- Sox9 (SRY-box transcription factor 9)
- Gli2 (GLI family zinc finger 2)
- Ano4 (anoctamin 4)
- Btnl7 (butyrophilin-like 7)
- Yaf2 (YY1 associated factor 2)
- Ap3s1 (adaptor related protein complex 3 subunit sigma 1)
- Scn2a (sodium voltage-gated channel alpha subunit 2)
- Snapin (SNAP-associated protein)
- Katnbl1 (katanin regulatory subunit B1 like 1)
- Rimbp2 (RIMS binding protein 2)
- Cth (cystathionine gamma-lyase)
- Cyp24a1 (cytochrome P450, family 24, subfamily a, polypeptide 1)
- Gabra5 (gamma-aminobutyric acid type A receptor subunit alpha 5)
- Tnrc6a (trinucleotide repeat containing adaptor 6A)
- Actc1 (actin, alpha, cardiac muscle 1)
- Pcdh17 (protocadherin 17)
- Polr3e (RNA polymerase III subunit E)
- Arid4a (AT-rich interaction domain 4A)
- Celsr3 (cadherin, EGF LAG seven-pass G-type receptor 3)
- Cyb561 (cytochrome b-561)
- Socs1 (suppressor of cytokine signaling 1)
- Glcci1 (glucocorticoid induced 1)
- Snx16 (sorting nexin 16)
- Rasd1 (ras related dexamethasone induced 1)
- R3hdm1 (R3H domain containing 1)
- Scara5 (scavenger receptor class A, member 5)
- Pgm1 (phosphoglucomutase 1)
- Mier3 (MIER family member 3)
- Sgcb (sarcoglycan, beta)
- Nfat5 (nuclear factor of activated T-cells 5)
- Rfx6 (regulatory factor X, 6)
- Desi2 (desumoylating isopeptidase 2)
- Pde7a (phosphodiesterase 7A)
- Srsf7 (serine and arginine rich splicing factor 7)
- Exoc6 (exocyst complex component 6)
- Sema6b (semaphorin 6B)
- Extl2 (exostosin-like glycosyltransferase 2)
- Scn1a (sodium voltage-gated channel alpha subunit 1)
- Klf10 (KLF transcription factor 10)
- Erlin1 (ER lipid raft associated 1)
- Eml4 (EMAP like 4)
- Ankrd17 (ankyrin repeat domain 17)
- Cep41 (centrosomal protein 41)
- Ddah1 (dimethylarginine dimethylaminohydrolase 1)
- Ccne2 (cyclin E2)
- Xkr4 (XK related 4)
- Pik3cd (phosphatidylinositol-4,5-bisphosphate 3-kinase, catalytic subunit delta)
- Snx33 (sorting nexin 33)
- Abcd2 (ATP binding cassette subfamily D member 2)
- Gldc (glycine decarboxylase)
- Gabrb1 (gamma-aminobutyric acid type A receptor subunit beta1)
- Pip4k2a (phosphatidylinositol-5-phosphate 4-kinase type 2 alpha)
- Brd1 (bromodomain containing 1)
- Gatm (glycine amidinotransferase)
- Mitd1 (microtubule interacting and trafficking domain containing 1)
- Stim2 (stromal interaction molecule 2)
- Stk10 (serine/threonine kinase 10)
- Plch1 (phospholipase C, eta 1)
- Rrad (RRAD, Ras related glycolysis inhibitor and calcium channel regulator)
- Rhebl1 (RHEB like 1)
- Grm3 (glutamate metabotropic receptor 3)
- Klhl20 (kelch-like family member 20)
- Afap1l2 (actin filament associated protein 1-like 2)
- Elavl2 (ELAV like RNA binding protein 2)
- Twf1 (twinfilin actin-binding protein 1)
- Fst (follistatin)
- Mcf2l (MCF.2 cell line derived transforming sequence-like)
- C9orf72 (C9orf72, member of C9orf72-SMCR8 complex)
- Rfx7 (regulatory factor X, 7)
- Capn5 (calpain 5)
- Pawr (pro-apoptotic WT1 regulator)
- Myo9b (myosin IXb)
- Ptpn13 (protein tyrosine phosphatase, non-receptor type 13)
- Galnt3 (polypeptide N-acetylgalactosaminyltransferase 3)
- Adra2a (adrenoceptor alpha 2A)
- Stox2 (storkhead box 2)
- Ptgfrn (prostaglandin F2 receptor inhibitor)
- Rgs8 (regulator of G-protein signaling 8)
- Ankhd1 (ankyrin repeat and KH domain containing 1)
- Osbpl8 (oxysterol binding protein-like 8)
- Btnl5 (butyrophilin-like 5)
- Tnrc6b (trinucleotide repeat containing adaptor 6B)
- Rundc3b (RUN domain containing 3B)
- Ccnjl (cyclin J-like)
- Rab32 (RAB32, member RAS oncogene family)
- Pfn2 (profilin 2)
- Dnmt3a (DNA methyltransferase 3 alpha)
- Scn3a (sodium voltage-gated channel alpha subunit 3)
- Rapgef2 (Rap guanine nucleotide exchange factor 2)
- Actr1a (actin related protein 1A)
- Ccnt2 (cyclin T2)
- Il21r (interleukin 21 receptor)
- Trpm7 (transient receptor potential cation channel, subfamily M, member 7)
- Slc12a6 (solute carrier family 12, member 6)
- Eed (embryonic ectoderm development)
- Polr3g (RNA polymerase III subunit G)
- Six4 (SIX homeobox 4)
- Ascc3 (activating signal cointegrator 1 complex subunit 3)
- Spen (spen family transcriptional repressor)
- Rarg (retinoic acid receptor, gamma)
- Spast (spastin)
- Adam19 (ADAM metallopeptidase domain 19)
- Slc35f1 (solute carrier family 35, member F1)

Transcript models since retired from RefSeq, score 80 or more (2):
NM_001106635 NM_001106384

microRNA: rno-miR-30d-5p
